Difficulties with night vision
Homo sapiens, Enrichr library DisGeNET

Set type: genes associated with a disease
Resource: https://www.disgenet.org

Genes (125):
ABCA4, ADAM9, ADGRV1, AGBL5, AIPL1, ARL6, ATF6, BBS4, BEST1, CABP4, CACNA1F, CACNA2D4, CDH23, CDHR1, CEP78, CFAP418, CHM, CIB2, CLRN1, CNGA1, CNGA3, CNGB1, CNGB3, CNNM4, CRX,
DRAM2, ELOVL4, EYS, FAM161A, FLVCR1, FSCN2, GGCX, GNAT1, GNB3, GPR179, GRK1, GRM6, GUCA1A, GUCY2D, HARS1, HGSNAT, HK1, IMPDH1, IMPG2, KCNJ13, KCNV2, LRAT, LRIT3, MAK, MERTK,
MFRP, MT-TS2, MVK, MYO7A, NR2E3, NRL, NYX, OAT, OPN1LW, OPN1MW, PCARE, PCDH15, PCYT1A, PDE6A, PDE6B, PDE6G, PDE6H, PDZD7, PEX1, PEX10, PEX11B, PEX12, PEX13, PEX14, PEX16,
PEX19, PEX2, PEX26, PEX3, PEX5, PEX6, PEX7, PHYH, PITPNM3, POC1B, POMGNT1, PROM1, PRPF3, PRPF31, PRPF4, PRPF8, PRPH2, RAB28, RAX2, RBP3, RDH5, REEP6, RHO, RIMS1, RLBP1,
ROM1, RP1, RP2, RP9, RPE65, RPGR, RPGRIP1, SAG, SEMA4A, SLC24A1, SLC7A14, SNRNP200, TRNT1, TRPM1, TTC8, TTLL5, TTPA, TULP1, UNC119, USH1C, USH1G, USH2A, WHRN, ZNF408, ZNF513
